Organism: Homo sapiens
Source: Enrichr library Rummagene signatures
Set type: gene sets mined from supplementary tables of open-access papers
Resource: https://rummagene.com/

Labelled up (19):
- MYLK (myosin light chain kinase)
- CDC14C (cell division cycle 14C)
- SNX9 (sorting nexin 9)
- TAOK3 (TAO kinase 3)
- SPON1 (spondin 1)
- BAIAP3 (BAI1 associated protein 3)
- LRRK1 (leucine rich repeat kinase 1)
- PTGER2 (prostaglandin E receptor 2)
- GM2A (ganglioside GM2 activator)
- GPCPD1 (glycerophosphocholine phosphodiesterase 1)
- ATP2A3 (ATPase sarcoplasmic/endoplasmic reticulum Ca2+ transporting 3)
- TRAK2 (trafficking kinesin protein 2)
- PCM1 (pericentriolar material 1)
- SIPA1 (signal-induced proliferation-associated 1)
- ATP2B1 (ATPase plasma membrane Ca2+ transporting 1)
- SHANK1 (SH3 and multiple ankyrin repeat domains 1)
- CDC14B (cell division cycle 14B)
- PLS3 (plastin 3)
- ANKRD27 (ankyrin repeat domain 27)

Gene list: PMC9538974-JCB 202111137 TableS3.xlsx-AD16 EX527 Up Genes GO BP-Unnamed 130
Study: PMC9538974
